Decreased circulating C-reactive protein concentration
Homo sapiens, Human Phenotype Ontology gene annotations

The concentration of C-reactive protein in the blood circulation is below the lower limit of normal.

Identifier: HP:0032437
Synonyms: Decreased C-reactive protein concentration; Decreased C-reactive protein level; Decreased C-reactive protein level in blood; Reduced C-reactive protein concentration; Reduced C-reactive protein level; Reduced C-reactive protein level in blood
Parent terms: is a Abnormal circulating C-reactive protein concentration

Genes with this phenotype in their diseases (1):
- IL6R (interleukin 6 receptor): hyper-IgE recurrent infection syndrome 5, autosomal recessive (OMIM:618944)
